Organism: Homo sapiens
Source: DSigDB
Evidence: kinase inhibitor profiling, MRC panel

Targets (4):
- CSNK2A1 (casein kinase 2 alpha 1): 11.0% of control activity at 1.00uM; 5.0% of control activity at 10.00uM
- PIM1 (Pim-1 proto-oncogene, serine/threonine kinase): 9.0% of control activity at 10.00uM
- PIM3 (Pim-3 proto-oncogene, serine/threonine kinase): 13.0% of control activity at 1.00uM; 12.0% of control activity at 10.00uM
- SRPK1 (SRSF protein kinase 1): 12.0% of control activity at 10.00uM

Compound: Sodium salicylate
